mitochondrial degradosome
Saccharomyces cerevisiae S288C, Gene Ontology annotations

A mitochondrial protein complex with 3' to 5' exoribonuclease activity that participates in intron-independent turnover and processing of mitochondrial transcripts. In humans, the mitochondrial degradosome is a pentameric complex, and in yeast it exists as a heterodimer.

Identifier: GO:0045025
Synonyms: mtEXO
Parent terms: is a mitochondrial protein-containing complex; is a exoribonuclease complex
Aspect: cellular component
Evidence codes: IBA biological aspect of ancestor; IDA direct assay; IPI physical interaction

Genes annotated directly (2):
- DSS1 (exoribonuclease II): part of, IDA PMID:12426313; IPI PMID:17658549
- SUV3 (ATP-dependent RNA helicase SUV3): part of, IDA PMID:12426313; IPI PMID:17658549; IBA
